# pbsc

Organism: Homo sapiens
Source: Harmonizome dataset GeneRIF Biological Term Annotations
Set type: biological term
Association: gene-biological term associations from literature-supported statements describing functions of genes
Measurement: association by literature curation

Genes (7):
- CCL3 (C-C motif chemokine ligand 3)
- TNFSF11 (TNF superfamily member 11)
- MMP9 (matrix metallopeptidase 9)
- EPO (erythropoietin)
- CSF3 (colony stimulating factor 3)
- DKK1 (dickkopf Wnt signaling pathway inhibitor 1)
- TNFRSF11B (TNF receptor superfamily member 11b)
